Organism: Homo sapiens
Source: miEAA, GO Annotations mature

microRNAs (1):
hsa-miR-31-5p

microRNA set: negative regulation of amyloid fibril formation (GO:1905907)
